Oxprenolol Action Pathway
Mus musculus, PathWhiz, Enrichment Map gene sets

Identifier: PW000372
Note: members projected from human orthologs

Genes (40):
Abcc8, Abcc9, Adrb1, Atp1a1, Atp1a2, Atp1a3, Atp1b1, Atp1b2, Atp1b3, Atp2a2, Cacna1c, Cacna1g, Cacna1h, Cacna2d2, Cacnb1, Chrm2, Dlg1, Hcn4, Kcna5, Kcnd3, Kcne1, Kcne2, Kcnh2, Kcnj11, Kcnj2,
Kcnj3, Kcnj4, Kcnj5, Kcnj8, Kcnk1, Kcnq1, Prkaca, Prkar1a, Ryr2, Scn5a, Slc8a1, Snta1, Sntb1, Sntb2, Tpm2
